urticaria
Homo sapiens, Harmonizome dataset GAD Gene-Disease Associations

Urticaria is a kind of skin rash notable for pale red, raised, itchy bumps that might also cause a burning or stinging sensation. It is often but not necessarily caused by an allergic reaction. (Experimental Factor Ontology, EFO_0005531)

Set type: disease
Association: gene-disease associations curated from genetic association studies
Measurement: genetic association by data aggregation from genome-wide association and other genetic association studies

Genes (12):
- ADRB2 (adrenoceptor beta 2)
- FPR2 (formyl peptide receptor 2)
- HLA-A (major histocompatibility complex, class I, A)
- HLA-B (major histocompatibility complex, class I, B)
- HLA-C (major histocompatibility complex, class I, C)
- HLA-DQA1 (major histocompatibility complex, class II, DQ alpha 1)
- HLA-DQB1 (major histocompatibility complex, class II, DQ beta 1)
- HLA-DRB1 (major histocompatibility complex, class II, DR beta 1)
- HNMT (histamine N-methyltransferase)
- PTGDR2 (prostaglandin D2 receptor 2)
- TGFB1 (transforming growth factor beta 1)
- TNF (tumor necrosis factor)
